Organism: Homo sapiens
Source: ChEA3 tissue library, all tissues
Content: genes co-expressed with the factor in samples of this tissue

Co-expressed genes (300):
ZNF713, KIR3DX1, NPFFR1, CNR2, RP11-307A17.2, CA6, PDZD7, CTD-2521M24.4, CA5A, ZBTB8B, HCAR1, C2orf92, MORN3, RP5-1000K24.2, GTF2IRD2, SAG, RP11-484L7.1, SCLY, RP11-154D6.2, ATP1A4, MCF2L2, ZBTB8A, RP11-24B13.2, HINFP, ZNF891,
SRGAP1, IBA57, RP11-354K4.1, GSTO2, TRIM73, USHBP1, ZNF688, ZNF493, RP11-628J14.1, DELEC1, VWA5B1, LYPD4, PCDHB1, SLC60A2P1, ZNF70, CMB9-22P13.1, GNRHR2, IZUMO2, BCAS4, RPL32P3, RP5-928E24.4, CRX, CTD-2062F14.2, RAD51D, CSF2RA,
AC156455.2, NUBPL, PKD1L2, ZNF793, YWHAQP5, LRRC74BNL, CATSPERG, FAM221A, ZNF556, TSPAN10, DACT3, SLC36A2, RPS6KA5, ZNF774, EFCAB11, FEM1A, ZNF557, MYO15A, CFAP92, NUGGC, CFAP97D1, AP4S1, ZBTB25, CHST6, COG8,
C2orf81, HERC2P5, ZNF506, PGBD4, AP1M1, ALG14, OLA1P3, DFFB, GEMIN6, AC019109.1, RP11-290L7.5, F2RL3, TSLIG3C, HERC2P8, MOGAT3, C5AR2, AAMDC, ZNF26, FAAP24, SLC35E3, SLC9A4, STPG1, MPV17L, CRPPA, RDH13,
ADGRD2, FAM9B, RP11-15G8.1, RPLP0P2, DAND5, RP11-586D19.1, TCF23, L2HGDH, P2RX5-TAX1BP3, TSLIG1, AC010287.1, CCDC30, OR7D2, SLC25A16, HMGN2P46, MPLKIP, MAS1, ASB3, TMEM266, RPL29P25, PLIN5, RP3-499B10.3, USP8, AC110926.4, RNF122,
APOBEC3D, RPL19P20, OPRD1, ZNF716, PLA2G2C, MYCBPAP, SLC25A26, RHD, SCRG1, ZIM3, RP11-566K19.12, ZNF665, TMEM192, KCNG4, WTIP, ZNF726, OPA3, ZNF382, MTND4P30, DMAC2L, GCM1, RP11-503N18.5, AC073065.3, CFAP251, AP006285.1,
AP006285.2, RSKR, GANC, CCDC27, SLC19A4P, RP11-74M13.4, ACBD7, C4orf36, RPSAP73, HTN1, POLR3K, KCNMB1, COA8, CHST12, PCDHA4, MARCKSL1P2, C1orf167, RP11-346I3.2, INO80C, ZNF578, ABHD1, PDE6A, CEP43, HNRNPA1P54, FFAR4,
KCTD19, OAZ3, PPIAL4G, ADAM29, RP11-77H9.1, TOGARAM2, LIPH, LRMDA, HNRNPA1P40, RP11-473P24.2, RP11-570L14.1, ADAMTS7P4, SYT12, AC004953.1, SPACA6, SFXN2, AFMID, NTNG1, CEACAM22P, ZNF347, ANKS4B, MKRN9P, AC000367.1, DOCK8-AS1, CYP46A1,
FAM227A, ZNF383, PSPN, RP11-2I17.1, RPS20P14, NOG, FBXO48, ZNF554, RP11-286N22.8, PTGES3L, AC074019.2, IGHVII-30-43, WDR87, SLC25A45, KIAA0586, IHO1, BNIP3P37, ZNF442, FAM228B, BTBD7P1, TRIM72, ZKSCAN3, LINC03042, SLC25A6P2, ZNF8,
ZNF90P3, TMEM213, GTF2IP7, RNFT2, FOXL2NB, CMC2, DRC8, CRB1, CHAF1B, LRTOMT, C15orf40, TMC7, SPATA17, RP11-229P13.2, RP11-339B9.1, GPLD1, CCDC122, AACS, ATP6AP1L, CTC-281F24.3, OLA1P2, SPINK9, RP11-58E21.1, STMND1, RP11-29O6.2,
ZDHHC24, ZNF527, TTL, CCDC200, SLC27A5, EFCAB12, RP11-169L17.3, SHE, HAP1, TCEANC2, ZNF66, AC008686.1, AL354828.2, KB-1980E6.2, AP003068.18, PPP5D1P, NCMAP, XPNPEP3, FER1L5, HERC2P4, AGBL4, KLHL33, PLA2G4C, OPHN1, XKR9,
RP1-34L19.1, ARHGEF10, GABPB2, TLCD2, TBX6, LRRC74B, VDAC1P8, MEIOC, C12orf60, RP11-270M14.1, LDHAL6CP, UBXN2A, CDKL5, NMNAT1, LRRC36, AD000091.3, PCDHGA8, POLR1G, TMEM68, ZNF283, DISP2, ADRA1A, CCDC150, VRK3, ZNF273

Transcription factor: ZSCAN5A (zinc finger and SCAN domain containing 5A)
